Organism: Homo sapiens
Source: miEAA, miRTarBase mature

microRNAs (5):
hsa-miR-106b-3p, hsa-miR-708-5p, hsa-miR-130b-5p, hsa-miR-193b-3p, hsa-miR-331-3p

microRNA set: SMG5
